Organism: Homo sapiens
Source: Enrichr library BioPlex 2017
Set type: proteins that physically interact with the named protein or belong to its complex
Resource: http://bioplex.hms.harvard.edu/

Genes (17):
- PPP1R13L (protein phosphatase 1 regulatory subunit 13 like)
- DCAF6 (DDB1 and CUL4 associated factor 6)
- RAD18 (RAD18 E3 ubiquitin protein ligase)
- AMOTL1 (angiomotin like 1)
- TSPYL4 (TSPY like 4)
- RPL7L1 (ribosomal protein L7 like 1)
- CCDC85B (coiled-coil domain containing 85B)
- MAGEB16 (MAGE family member B16)
- MAGEA9B (MAGE family member A9B)
- FXR1 (FMR1 autosomal homolog 1)
- UQCRB (ubiquinol-cytochrome c reductase binding protein)
- AMOT (angiomotin)
- MAGEA10 (MAGE family member A10)
- SAXO6 (stabilizer of axonemal microtubules 6)
- IQGAP1 (IQ motif containing GTPase activating protein 1)
- TSPYL1 (TSPY like 1)
- TIGD5 (tigger transposable element derived 5)

Gene set: MAGEA4
